# GO0070431 nucleotide binding oligomerization domain containing 2 signaling pathway

Organism: Mus musculus
Source: miEAA, miRWalk GO mature

microRNAs (3):
- mmu-miR-124-3p
- mmu-miR-324-3p
- mmu-miR-9-5p
